# cysteine-type endopeptidase inhibitor activity

Organism: Homo sapiens
Source: Gene Ontology annotations
Aspect: molecular function
Evidence codes: IBA biological aspect of ancestor; IDA direct assay; IEA electronic annotation; IMP mutant phenotype; NAS non-traceable author statement; TAS traceable author statement

Binds to and stops, prevents or reduces the activity of a cysteine-type endopeptidase.

Genes annotated directly (26):
- BIRC6 (baculoviral IAP repeat containing 6): enables, IMP PMID:15200957
- BIRC7 (baculoviral IAP repeat containing 7): enables, TAS PMID:21617971; IEA
- CARD16 (caspase recruitment domain family member 16): enables, IDA (has input CASP1) PMID:11432859; IDA PMID:16920334
- CSN2 (casein beta): enables, IDA PMID:12788072; IBA
- CST1 (cystatin SN): enables, TAS PMID:3446578; IEA; IBA
- CST2 (cystatin SA): enables, TAS PMID:3446578; IEA; IBA
- CST3 (cystatin C): enables, IDA (has input CTSB) PMID:3488317; IDA PMID:6203523; IDA PMID:7890620; IDA PMID:8999869; 2 more
- CST4 (cystatin S): enables, IDA (has input CTSB) PMID:3488317; IDA PMID:8999869; IEA; IBA
- CST5 (cystatin D): enables, TAS PMID:1939105; IDA PMID:8083219; IEA; IBA
- CST6 (cystatin E/M): enables, TAS PMID:8995380; IEA
- CST7 (cystatin F): enables, IDA (has input CTSS; has input CTSF; has input CTSK; has input CTSH; has input CTSV) PMID:15752368; TAS PMID:9733783; IEA; IBA
- CST8 (cystatin 8): enables, TAS PMID:1280328; IEA
- CSTA (cystatin A): enables, IDA (has input CTSB) PMID:3488317; IDA PMID:6203523; IEA; IBA
- CSTB (cystatin B): enables, IDA (has input CTSB) PMID:3488317; IDA PMID:6203523; IEA; IBA
- KNG1 (kininogen 1): enables, IDA (has input CTSB) PMID:3488317; IEA; IBA
- LCN1 (lipocalin 1): enables, TAS PMID:8999869
- LTF (lactotransferrin): enables, IDA PMID:12788072
- NAIP (NLR family apoptosis inhibitory protein): enables, IBA
- PTTG1 (PTTG1 regulator of sister chromatid separation, securin): enables, NAS PMID:12194817; IBA
- PTTG2 (pituitary tumor-transforming 2): enables, IBA
- PTTG3P (pituitary tumor-transforming 3, pseudogene): enables, IBA
- SERPINB13 (serpin family B member 13): enables, IDA (has input CTSK; has input CTSL; has output CTSG) PMID:12504904; IMP (has input CTSL; has input CTSV) PMID:12809493
- SERPINB3 (serpin family B member 3): enables, IDA (has input CTSL) PMID:12949073; IMP (has input CTSL) PMID:21383048
- SNCA (synuclein alpha): enables, IDA PMID:10818098
- SPOCK1 (SPARC (osteonectin), cwcv and kazal like domains proteoglycan 1): enables, IDA (has input CTSL) PMID:14511383
- XIAP (X-linked inhibitor of apoptosis): enables, IDA PMID:11257230; IDA (has input CASP7; directly negatively regulates cysteine-type endopeptidase activity) PMID:11257231; IDA (has input CASP7; directly negatively regulates cysteine-type endopeptidase activity) PMID:16916640; IDA PMID:9230442; 1 more

Genes annotated directly: enables, IEA (9):
CST9L, BIRC8, ARRB1, CST9LP1, CSTL1, FETUB, HRG, CST11, AHSG

Further genes annotated to more specific terms (2):
- CAPN2 (calpain 2)
- CAST (calpastatin)

Identifier: GO:0004869
Parent terms: is a endopeptidase inhibitor activity
Child terms with annotated genes: calcium-dependent cysteine-type endopeptidase inhibitor activity (2)
